Organism: Mus musculus
Source: miEAA, GO Annotations indirect mature

microRNAs (5):
- mmu-miR-129-5p
- mmu-miR-1930-5p
- mmu-miR-3086-3p
- mmu-miR-5098
- mmu-miR-5116

microRNA set: ISG15-protein conjugation (GO:0032020)
